# Cerebral_cortex (part 5 of 6)

Organism: Homo sapiens
Source: Enrichr library Jensen TISSUES
Set type: genes or proteins expressed in a tissue or cell type
Resource: http://tissues.jensenlab.org/

Genes, continued:
SH3GL1, PUF60, F5H2M6, DERL2, SLCO4C1, CACNB3, LDB3, CD1E, YWHAH, CHD9, ZNF765, GRIP1, CNTN3, TRIP4, RIPOR2, OOSP1, C16orf46, CENPA, ADGRB1, MT2A, PALMD, PPP2R5C, ST6GALNAC4, ITIH5, LRRC58,
AVL9, IER5, SENP8, ARHGEF2, PSMC6, SLC4A2, PEX11G, ETV5, ZNF346, RETSAT, GINS1, METTL26, PTGER3, SLIT1, PPFIA3, FDPS, PDCD6IP, LRRC26, HDAC6, SRARP, IL3RA, LCMT2, MRPS2, ACBD7, EMC3,
RAB33B, TIMP4, RNF10, CT83, PLAA, PHETA2, GRIN2B, AVPI1, SHISA6, SKOR2, MARK3, HDX, SGPP2, GSTT2B, RPUSD1, CHRM5, HELZ2, POU2AF1, KRTAP27-1, OCRL, PLPPR5, FAM25G, TTLL5, INCENP, SPINT1,
CCDC126, SLC35B4, SLC60A2, WDR20, ZNF672, SH2D3A, GRIK5, LRRC28, MACROH2A1, RCOR3, KCND1, MCAT, ZNF879, VDAC1, GNG4, ROGDI, PRRG4, URI1, MGP, STON2, Q9UHS9, C16orf89, PLEK2, SERPINI1, NSD2,
HSD17B4, VPS4A, ZMYND15, PTGR1, DPYD, ARNT, CAPN12, PNPO, PTPRN2, DEPDC1, PGGT1B, ACTR8, FAM20A, RAD17, NRG1, KANK4, EIF4A3, CAPNS1, TMPRSS7, SEH1L, METTL13, AFF1, FAHD1, ANXA4, ZMYND8,
B3GALT5, TBCC, LSP1, FILIP1L, DNAAF11, CC2D1B, TBC1D22A, SULT4A1, SETD7, ACOX1, SYNGR4, OTUD5, RAP2B, MTIF3, GNG5, ZNF800, FADS2, SLC51B, HNRNPA2B1, DYNLL1, GKN2, IFI27L1, COMT, DAPP1, ATP2A2,
DCUN1D2, ZIC1, LYSMD4, SOD3, PKIG, TSPAN8, GNL3, SLC35D1, TAF11, SLC26A1, OGFOD1, APBB2, ECI2, SMARCD2, RUMY2, ZNF566, BRICD5, BRIP1, DOCK10, PA2G4, RRP9, SRSF7, KSR2, TXNRD3, HHIPL2,
CCDC91, ELOVL5, CHDH, CT62, SLC37A1, BCLAF3, ZNF81, TPCN2, DEF6, SCAF1, C11ORF48, HDC, ISG20, ZMYM2, SPIDR, TREM2, CCDC88C, PAH, ZNF780B, UNC5C, PTAFR, HIF1A, TCIM, CDK17, PIGK,
GOSR2, NT5DC3, LIPT2, GRID2, AIMP2, PAF1, ECM1, TRIB3, HACL2, ZNF585B, EXOC3L1, ACP2, PRKAA2, CNOT3, FMNL1, CACHD1, SLC16A9, KLHL8, HYOU1, LAMA3, NLRP3, IL31, RPL7L1, CBL, NDUFB5,
TFR2, CDC25B, IL10RB, PMM2, EBPL, FBXL22, UPF3B, CD209, H0Y5Z1, TACC3, SH3BP5, AKAP1, LOC100288966, ABLIM2, PHLDA2, RNF13, SCAMP2, NADK, ACOT1, DCTD, GART, RALGAPA2, SLC39A5, PI4KA, MOGAT2,
KRTAP24-1, SLC25A14, PSPN, ZNF236, PXMP2, ADRB1, ADCY7, SEC31A, PPIB, MXD4, CPPED1, TTYH2, GSG1L, CNBD1, B2M, E2F2, ITGB2, DAP, NBPF12, SSRP1, TMX1, ARMC3, CCDC116, PPP2R1B, MAP7D2,
PSMC4, MED14, ZCCHC24, GC, ARHGEF1, PON1, DNAJB14, RPL27A, WBP1, KASH5, ENC1, CZIB, ANXA1, PROCA1, TMEM25, CPEB2, TMEM170A, ARHGAP31, BEND6, TSR1, HIPK1, ACSL1, MAP3K4, MOK, TYK2,
MT-ND4L, ZC3H7A, ASCC3, HTR1E, SLC30A1, PGAM1, COQ8A, MATN3, VKORC1L1, EGR2, NOL4, ZNF513, TLCD4, POLG, TIGAR, BHLHE22, LYST, ANKLE1, ENDOV, EIF2A, EDN1, RNF113B, DYDC1, GTPBP8, C4BPA,
FBXO41, DENND1C, AGPAT5, SLC1A7, MEIS3, HR, IL9R, THY1, N4BP2L2, CAMK1, KRABD5, POU2AF3, C10orf95, SRC, CRABP1, PLEKHG2, DGKD, RNF169, P2RY1, NDE1, NIPA1, PACRGL, PLK4, HSF5, LY96,
GDPD2, BNIP5, CDH17, PLEKHB2, SMC5, B4GALT7, CAMLG, NDUFA7, AZI2, PPP4R1L, FETUB, ASB15, HPD, DOCK6, PRSS54, DLL3, EOMES, NAPRT, NXT2, FANCB, MAN1A2, KLRC3, STK17B, SLC12A5, PEX11B,
FURIN, WARS2, RBP7, ZBTB45, KCNK2, SYNM, HCCS, FADS3, INTS14, SLC35D4, TTC12, CIMIP1, DLGAP4, THBS3, LPIN1, TUBB2B, ERF, SFXN5, AGAP7P, GNA13, HMCES, SLC35B1, ATP6V0E1, GRK3, VSNL1,
RASSF8, RAB1A, RAMP3, CHURC1-FNTB, INTS7, STAP2, DHRS1, PHB1, CD2BP2, GPR85, ARHGAP1, TBC1D9, POMK, MAIP1, DDIT4L, MAN2C1, JADE3, TMED3, DBNDD1, SUPT16H, FXN, FMC1, NAPA, SVOPL, CNPY3,
EPHB2, YTHDF2, MRPL32, AP4B1, SLC1A1, RPL39L, ZC2HC1A, ECD, FRS2, NUDCD2, PSMB10, HLX, BRME1, VPS28, NR2C1, OR10Q1, SLC22A15, DHODH, RGS17, MCHR2, TBL1XR1, SH2D4A, CLEC10A, R3HCC1, SAXO5,
LARP1B, C1orf115, TYMS, ORAI3, SRGN, UBE2I, COPS6, ZNF180, DNAH11, PEX1, MLH3, ADAM12, TMX4, ITGA2, TAGLN, NEDD4L, SNX30, TMEM165, TACR1, DMRT2, FRG2B, NUDT18, DYNLT1, PLA2G15, DOCK3,
SLC4A8, PRMT7, ADGRL3, BRD1, TMEM252, PPM1F, CNN1, SPNS2, THSD1, SLC18A3, RNASEH2B, SKA1, POLR3H, RTCA, AFF4, IL20RB, SYAP1, C5orf47, GPR21, FBH1, CAPZB, DTD2, TMEM116, IPMK, FHIP2B,
RPS15, MINDY2, PLP2, AIRIM, CEACAM18, SV2A, ANKRD17, MRGPRF, SLC29A4, CAAP1, BAZ2A, KCNA1, PRAMEF8, INHA, PKNOX2, SRSF11, SRSF3, MAD2L1BP, PPM1B, GJB2, VRTN, ITFG2, AMY2B, UAP1L1, ZNF428,
DHAS1, REEP2, TRARG1, FGFR1OP2, ZNF557, GRIN2D, PLEKHB1, SFSWAP, FRK, ACSM1, EIF3CL, PIGV, STYK1, USP6NL, SLC31A1, MBD3L5, DNAI2, CTSH, SELENON, SHD, PPM1A, ELN, CCDC51, TMPRSS4, VPS39,
DHX58, GPX4, USP17L21, SERHL2, GPR101, SOS2, TBC1D23, LSS, PI4KB, SLC2A7, PTPN2, SIK2, PAX6, SFXN4, TMSB4Y, ZNG1F, NAA38, DYSF, PDYN, KIF7, NECAB3, GATAD1, VDAC2, CCDC124, AFAP1L2,
APOA1, FNDC10, GABRB2, TUBB4B, MTMR1, NUDT1, EEIG1, NEUROD1, CENPB, MTMR3, TPM4, PIK3CD, MAK16, SARDH, TSC1, SLC38A12, SLC44A3, TTYH1, ZNF517, ANKRD46, MSI2, KBTBD11, PFKFB4, PROSER2, LGALS3,
AEBP2, CCDC60, TIPIN, HS3ST2, SDHAF2, HGF, SULT1A2, PLBD1, OR51M1, MPEG1, HTR2A, GARIN3, STOML2, BGN, KCNH6, SPA17, TDO2, CNTN5, NSDHL, CHADL, RAB6B, FOXD4L5, TSPO, RGS18, ELP3,
UBE2K, BEGAIN, LONRF2, FSCN1, CRY2, RRAGD, POTEB, TAF7, LZTFL1, EMX2, EML5, NPFFR1, ZNF621, POGLUT3, PGA3, COL27A1, TUBG1, OXLD1, DOK3, PTP4A2, AASDHPPT, ZFC3H1, XIRP1, APOE, CPLANE2,
RILP, RPL36, UBE2N, EBF1, GPR22, JUN, EXOSC9, DAAM1, C14orf39, INPP5A, MCEE, STK11, BROX, DNAAF9, SELPLG, NDUFS2, GUCY2C, RALGPS1, H1-0, UBL3, KCNAB2, MRPS31, KHSRP, ZNF140, PCDH9,
LRATD1, DZIP3, TYRO3, RPL24, MAF, PAX2, ZNF792, ZFAND4, SLC48A1, DYNLRB1, ICAM1, FRAS1, SCN9A, SNW1, FCHSD2, CEP19, ALDH4A1, KIF6, RYR3, SMCO2, FSTL1, MTX2, LINS1, ST8SIA4, CCDC154,
XRCC5, WDR12, CCM2L, SCN4A, MAK, DNAL1, TWF1, ZNF766, ZIM3, DENND3, ZNF546, ATOH7, HMX2, SLC33A1, SLC7A6, SLC44A5, ZNF2, LHFPL4, BTNL8, PRPF4, CIBAR1, STRN3, RIPOR1, PRKCSH, SPINK8,
TMEM11, RAPGEF1, FUT9, TPGS1, TROAP, XKR4, IL1R1, KIAA2013, NRAS, MSH6, CATIP, PPCS, PRICKLE4, PXYLP1, UTY, ZNF770, ABI2, G0S2, ZNF736, DVL2, SNAPIN, EIF3L, NUCKS1, TTC7B, MERTK,
TSPAN33, HDAC4, ZNF639, TMC8, KIF13B, HHATL, EIF5A2, SECISBP2L, B3GAT1, PLSCR4, NIPSNAP1, ANK1, FCRL3, C1QTNF6, PRR16, DHX9, ZNF493, MID1, CAMKV, CD34, NKIRAS2, ADCYAP1, PKN1, TPM2, BTBD7,
ID3, KIF23, POU4F3, PLA1A, RSPRY1, NOM1, TAC3, PHKG2, HCRTR2, SMARCD3, SMC4, SYTL2, ERCC2, CAPN8, TBX19, SEC14L1, PIGL, GALNT17, ZPR1, GNPAT, SLC13A1, TIMM23B, AHSA1, ALPG, SLITRK4,
FOSB, CAPZA1, A2ML1, SLC25A15, PUS7L, CITED4, NACC2, KCTD16, GAGE12I, MEAF6, FBXO36, PSENEN, CCDC160, RALGPS2, KIFAP3, PHKA1, FAM135B, KIF1C, NPPC, DFFB, SCYL2, BRF2, SCLT1, STAT2, RP9,
ZNF772, ABLIM3, TNIP3, ALG13, KM-PA-2, PIK3R3, ITPRIPL1, PRR25, CDC42EP4, NDUFAF2, DNAJB12, FBXL5, UEVLD, FAM222A, PODXL2, MS4A13, CCDC85A, PNISR, ENOX1, MOCS2, RIT1, TACR2, EPSTI1, ATP6V0D1, WDR83OS,
ZNF124, CC2D1A, ZNF622, MKNK2, UNC13A, SLC39A13, GRM4, ACAP1, RPP14, TRABD, MBD4, PRICKLE3, POU2AF2, MELK, DDX47, TMEM97, SLC5A6, NUP153, GALNTL5, IDH3G, EPOR, MMS19, MYH2, TBC1D8, PHTF2,
ZSCAN32, SUMO4, C1orf53, CDC40, ENKUR, PLA2G7, CLCF1, AK8, DDOST, FKBP1B, HMGN4, MND1, NT5C1A, PITRM1, PSMB3, ANO8, RASSF4, SYTL4, ACTA2, GTPBP10, TMPRSS3, F2Z313, RFPL4A, CSAD, CHST15,
ZNF695, PWP2, ARHGAP17, MAPDA, SLC4A10, LGI2, ZNF227, RASL10B, HAUS4, KIF5A, NUDT8, SFRP4, ARHGAP36, TRMT112, BCAR3, NPPA, ERCC6L, RWDD2B, POT1, DUSP18, NUP58, TADA2B, RNF135, TOB2, GOLGB1,
TMA7, EIF2B1, ZNF626, FKBP3, FAM110C, TRIM5, SDF2, POM121L2, DRC3, GCLC, KCNV1, TFPI, SURF4, STX1A, CDK5R1, CTSB, RUFY2, RPL32, DCLRE1B, SPRY3, MUM1, DNAJC10, HTR1F, SIGLEC7, CHN2,
DPF1, PSG6, COX6A1, CLIC3, FASTKD1, NAPB, IGSF1, WDR27, TAF9B, UNC5B, ABCA3, PDZK1IP1, KAT5, GINS3, LAMB1, YS045, CILP2, PMVK, TXNDC17, TKT, HAUS1, SHE, PHF3, CDCA3, C10orf62,
DGCR2, SNCAIP, HOXC10, ZNF91, TOX2, CLDN7, LIX1L, DOLK, HSPA6, BTF3L4, PSMC2, TMEM108, CACNA1S, HIVEP1, OR6B1, VPS13B, ADORA2A, PCSK7, RMDN1, TFAP2D, DCBLD1, AKIRIN2, SUCO, NCAN, SLC27A5,
MMP15, LDB1, RINL, SEMA4C, RC3H2, ELFN2, OVOL1, PTPRCAP, AP2M1, TMEM53, GLOD5, TIMM17A, COLGALT2, PRSS45P, SNX7, TRAPPC1, SYNJ1, UBAC1, GNAI3, GPR135, ERICH3, GRINA, SH3BP2, SLTM, SP9,
NTRK2, MAF1, MOSPD1, VIPR2, EMC10, COL24A1, GRAMD1B, H1-8, CFAP221, ADAM11, PPP2R2D, SLC30A2, ZNF764, IFITM10, RAB13, FIGNL1, TMEM8B, MFN1, TBC1D3C, PRXL2B, TNS3, TDRD9, GATAD2B, ARMC5, STK36,
RNF170, SPARCL1, LAP3, MRPL34, KIAA0586, GSKIP, PPP4R3A, DRG2, FLVCR2, PRPH2, TENT4B, EVC2, C7orf57, MAPK15, CTSC, MAPK8IP1, DHRS12, TMEM127, MGAT5B, TNRC6C, TMEM240, SEMA3F, FBXO10, RPS25, ITGB7,
CHRNA10, MRPL44, APOH, ATOSA, RNFT2, SPTAN1, POMZP3, EFR3B, HNRNPAB, PPP1CA, CDC42EP3, TTLL12, ITGB3BP, TAPBPL, SERPINA7, MT1M, MEPCE, RAPGEF5, ADCY5, MTSS1, ZNF599, SMAD5, PDGFC, RWDD3, GLI3,
TRIAP1, PKD2L2, OXR1, GOLGA2, COA3, THOP1, PLCL1, LIPA, SV2C, RPS28, CCDC14, RNF128, AP4M1, ACOT4, SUSD5, PHC2, SPHKAP, RPS6KL1, MBD3L4, MMAA, HGH1, ZFAND2A, CHCHD6, RPL36AL, KLHL32,
ZNF584, GBP4, MCU, CYP46A1, MSMB, AIF1L, CDH19, ZNF205, UCP3, KCTD3, ADRA1B, LINC03042, DIAPH1, MCTP2, TMUB2, MYO1A, OTUB1, CDK5, AK5, ACADSB, ZNF286A, SEMA4F, ARC, LRRC71, SMPD3,
CCDC125, FLOT2, PLS1, HIVEP2, RIN1, NAALADL2, DNAAF3, ANKRD53, CD59, HES4, SNRPA, CAMK2A, C6orf118, CFAP46, APOA4, MAB21L3, MAGEB5, PARP1, CENPH, QSOX2, KLRG1, IL7, COQ3, ABCF2, DOCK8,
NME8, LEUTX, MRAP2, KIRREL1, SNRPA1, VCF1, GTPBP6, CEMIP2, CTSK, NENF, MLXIPL, XPO1, COX16, CELSR3, ZNF106, CAD, EIF2S1, MALT1, LUC7L, PRDM15, NRARP, TMEM201, MYB, ASZ1, CLEC18A,
MAP3K15, CALCR, TNFRSF21, HERC1, ZSWIM2, UCP1, ITGAV, BRMS1, LINC01545, TMEM184B, CHST9, POLRMT, ADAM7, URGCP, ADORA3, NAXE, CCDC28A, HCN1, RMND1, DCX, SIRPB1, SF3B5, PPP1CB, ADAMTS4, GALNT2,
OR52N1, USF1, MGAT3, ESRP2, SLC26A11, RNF40, PLPPR1, GPR62, IBTK, S100PBP, MRPL19, RCC1, SETX, OSBPL11, CEBPB, TRNT1, CDR1, SS18L2, CSRNP2, THAP9, Q9P1L5, BMPR1B, BPIFC, STX4, LCA5,
ACOT2, OR2Z1, KCNJ13, SOCS5, ZNF83, SMCR8, BMP2, CNOT12, CTXN2, POPDC3, GINS4, ACCS, MBTPS1, SLC17A7, ZNF585A, PWWP3B, PSMD10, SREK1IP1, SEMA4G, LIMD1, LYZL2, DDHD2, PIK3CA, ZNF439, TNFRSF18,
SMTNL2, SPART, RIPPLY1, R3HDM4, ISL1, AKAP3, MRTFB, FHOD3, TRIP13, AADAT, TIPE2, NCKAP5, TM9SF1, FOCAD, GPR31, RBM12, TCEAL5, HABP4, ADCY4, UQCC1, ZNF23, PLPP5, KCNJ5, HBP1, RRAGB,
MSN, GLIS2, TDP2, GTF2IRD1, FKBP2, SPIRE1, MYO5A, ITIH3, SIVA1, PIRT, IFT38, ATG7, SMAP1, KRABD4, WDR13, AP1G1, SLC25A30, COL4A5, FOXA3, DNALI1, FN1, VSIG4, GULP1, KIF1A, ASB3,
ANKRD9, PPP2R5A, ALPK1, PHF24, GFRAL, ALG9, PRAP1, NKAIN2, SMAD3, ASAP1, D6RHG8, PHC1, RPS9, TMEM255A, PASK, SPOPL, DUSP12, CKMT2, VPS26A, NES, DENND2A, CYB5D1, AHCTF1, VPS45, RNF2,
IQSEC2, TOR1AIP1, FBXO2, PGM5, BAALC-AS2, GRAMD1A, FSTL5, MARK1, GABRA4, TTC27, PPIA, SYNPO, ARPIN, TMEM273, DHX40, POTEG, AP3S1, MUC5B, TCIRG1, EIF3B, URAD, PIGO, SMIM7, MORN5, PNMA2,
CCDC163, MXD1, TIPRL, LAMC3, VEPH1, RAD23A, SAP30BP, APOL5, BBS2, SSBP2, KLHL21, ABCC1, CSNK1E, PLOD3, ZBTB46, LPGAT1, HMGN3, UROD, TMEM38A, TRA2A, PIKFYVE, TBC1D1, TP53BP1, VMP1, ENPP4,
CCDC185, USB1, DNAJB9, PLPPR3, CTSS, GLS, PIK3IP1, PDC, CCND1, SAYSD1, CARHSP1, DMGDH, TRAM1, TRAPPC6B, MREG, OR52E2, HAND1, LIN52, PTPRQ, SERAC1, RUVBL1, LSM12, RPL23A, HOXA5, CENPP,
LRRC40, SIX2, RNF14, NCALD, SUPV3L1, IVL, CTNNAL1, FCRL4, KCNK1, FAM131B, POU6F1, CLCA4, SMARCC2, CPSF4, IL18, TFDP2, INPP5K, PLEKHM2, FAM120A2P, MAPK10, SELENOF, INA, AS3MT, B4GALT5, RENBP,
AP2B1, TRAPPC6A, OR8S1, ELP5, DSCAML1, TRIM55, GPT2, ALS2, UNC45A, SLC25A11, RGS3, TRIM22, CD74, QPCTL, RCOR2, FGFR1, BRINP3, PRKAR2A, A4D104, RBM8A, GHITM, ZBTB1, CADPS, MGLL, MAT2A,
PHYHIP, PRELID3A, MBP, GPX1, TTC23, PTPRF, SEPTIN14, HNRNPUL1, SRSF2, CTBP2, LRRC37A3, TMEM229A, SART3, KIAA1755, LARGE2, CRIM1, GAA, UNC13D, ENSA, APTX, A4GALT, PRPH, LAMP2, ATP6AP1, MAPRE1,
SLITRK3, SLC2A10, SERTAD2, DHTKD1, KLF4, HLF, EN2, PCDH8, ITPK1, INPP5E, IFITM5, LIMK1, SELP, DCUN1D1, MYL10, ERBB4, NFATC3, KIFBP, ADARB2, DNAAF1, DEGS1, IL1A, OR51B5, PHOSPHO1, FAM149B1,
ROPN1L, TRAF3IP3, PSG5, CSDC2, MC5R, ZSWIM5, FAM167A, B8ZZ63, ATXN3L, NAT14, KCNK7, CENPE, FILIP1, ATP8B3, CDC7, ZNF593, ZFHX4, APOBR, GDNF, ZSWIM8, OLFM1, SNAI2, RPAIN, ADGRG6, RASD1,
CHRNB1, SLC12A9, GGT6, TSLIG2, TP53INP1, KDM4C, MAPK9, IMP3, CHST1, YIF1A, DLD, ARHGAP15, EBF4, RPL19, TRIM16L, TOR1AIP2, CSF2RA, OR14K1, SMO, USP7, CLU, GADD45A, TPM3, RAB8A, IL18BP,
NDUFAF4, MBNL2, ORC2, DNAH5, B3GAT3, SYDE2, DCAF12L1, TBC1D3F, ARHGDIB, ZNF195, EZR, TLCD5, ARCN1, TRPM3, KIAA0513, IKBKE-AS1, APCS, SLC35F6, BATF2, FAM181A, TFRC, RND1, SLN, CISD2, ABR,
FOXQ1, WDR6, RAC2, RTP4, NTAN1, TBC1D17, DAB2IP, PGAP2, DMTN, SERPINA4, TMEM126A, TMIGD1, RBM12B, FAM177A1, SYT14, GPR37L1, SDAD1, SLC7A7, ACSL4, SH3TC2, CHD5, AKAP19, OR4C3, DLEC1, KDM1A,
PPP3CC, DENND6B, NPR3, IRF2BPL, BACE1, DDX19B, SIMC1, PRRT1, PRRT2, ARIH1, PRPF18, PPP4R4, MEA1, PROC, GPR149, ICAM3, DPEP2, CIMAP3, RNF130, MFSD6, GOLGA7B, EDAR, MYBL2, DPH7, IFT70B,
CYRIA, SYT6, POU3F2, KMT5A, THSD4, DDX50, ALAD, PAIP2, SLC66A3, DUSP23, SPAG8, TJP2, SMARCE1, TMEM243, ACADM, IL10, RHOBTB2, PLAAT3, C14orf132, NAT9, LACC1, FAM117A, FEZ2, SPRY1, TMED4,
KRAS, PAAF1, PATJ, RPS10, OLAH, CASK, TMEM117, ABCB7, PKN2, SLC6A9, RABGGTA, TMEM101, PNKD, HACD1, EVPLL, B3GALNT2, INO80E, POPDC2, METTL4, PCSK5, UPP1, HEG1, SRD5A1, CUL4B, VSIR,
TMEM175, MAPK8, ATP1B1, RAB6C, CASP7, S100A16, HHIP, ID1, DCAF12, TMEM14A, KLHDC10, PPTC7, CDK14, B8ZZS3, DDX5, AHR, MDM2, RRP1, EIF3K, IL1RAPL1, CETN2, TBL2, TAF1B, CYRIB, PRKCG,
DDB2, SLC2A12, SCP2, C9orf40, NOL8, AGPAT4, YIPF6, CD82, SACK1H, ACVR1, PSME2, PCNP, PLET1, RBPMS, MARCKSL1, DCUN1D4, IGFALS, CPAMD8, IDI2, MED29, XAB2, APBA1, CAPN9, CETN3, NUP214,
CAPSL, DDX21, OTX1, ZBTB20, MARCO, RPGR, RSRP1, DRC4, KATNAL2, NHEJ1, CARD10, B9D1, EFEMP1, TSPYL4, SPRED2, CFAP36, MIF4GD, STYXL1, ARFIP2, THAP11, BTNL9, GNB4, ADRM1, LRRC25, GLRA1,
CLCN4, ACSM6, STUB1, MARCHF7, ADAT1, WRN, GLE1, MTRF1L, LAMB2, H2AC1, TUFT1, GRIK4, SYT11, SCGB2B2, TRIP12, NUTM2D, ZNF98, PCBP3, UBE2M, RALGDS, CLEC16A, DSPP, B4GALNT1, PTCHD3, PARVG,
STXBP5L, CRMP1, TMPPE, EPG5, GIMAP1, ZNF514, CCDC158, NFKBIE, OPA3, SMYD1, SAMD8, POMT1, EHD2, PTPN9, GPLD1, NLN, OIT3, RBM23, NWD1, GPER1, ZNF263, USP29, FAM241B, EP400P1, C2orf81,
CMIP, BOLA1, PLAU, GREB1, WNT5B, CNTFR, RIMBP3, ZNF488, FAH, CCDC61, SMOX, H2BC17, DGAT2, IRF3, SLCO1C1, ERLEC1, PSMA8, ZFP69B, LRTM3, ZNF687, PACC1, CCDC27, CENPBD1P, NEFM, UBFD1,
MAFB, ESPL1, CD86, C12orf76, IQSEC3, CCDC191, IPO8, RAN, XK, SPATA20, RRN3, SNX22, SLC35B2, ACADVL, CFB, PSMD6, RSRC1, NABP2, KCNC1, CFAP299, CEP128, SPICE1, MROH8, PRKCI, SORBS1,
LRRC4C, YIF1B, TAS2R42, CHD3, PTGES2, GABARAP, PDCD10, SCAMP4, SLC7A8, PTGDS, GPN2, RAB11B, LMTK1, TOM1L2, ART1, THNSL1, NDUFAF1, CCDC122, SRM, CSF3R, GLT1D1, DBNDD2, ABITRAM, PSMD7, DVL3,
TMEM74, ME1, DMRTB1, C9orf50, FUT5, CORO1B, MED22, ZNF397, RNASE11, CHAMP1, RBP1, RYBP, NOTUM, ADAM29, FJX1, RNASEL, ADIRF, MSH3, ATM, BTBD3, EAF1, XPNPEP3, SCUBE2, ADAMTS1, STXBP4,
FSD2, OSBPL1A, CTDNEP1, SACS, SSNA1, PIK3R4, LCN10, GIMAP4, HAS1, SEC22A, SCN3A, STAM2, ACACB, PTPMT1, ANKRD6, VPS37D, TMC7, CYS1, HINT1, SHISA5, BEX2, CBFB, SP3, HPDL, EPS8L2,
GGT1, UCN, TPRX1, ZNF157, BRPF3, MTCH1, CMTM4, CDKN2C, NUCB1, THNSL2, CXCR4, MAD1L1, CCNI2, FOXG1, DNAJC19, DNAJC15, SUPT6H, LIME1, CHPF2, ACSF3, PRPF40B, SARNP, ZNFX1, TOPORS, USP16,
MFSD2B, SPATA17, PLA2G2E, ZNF582, VIRMA, EGFR, PLPBP, COL17A1, CAMSAP1, TUBB8, TCN2, ALG1L1P, ZBTB7C, MAP3K1, DOCK7, C1orf116, KDM2A, MYOD1, ZNF419, P3H4, SPANXD, SOCS1, AKTIP, KREMEN1, CTHRC1,
VPS13D, CEP250, PXDN, TDG, NPM2, LMAN2, KTI12, OAZ2, CPVL, KRIT1, SYT12, LINC02693, CDHR3, SPG7, FAM3B, CCDC24, CRTAP, MYOM2, LINC02902, MAGEB17, PXMP4, POLR2J, MED25, COL15A1, INHBB,
ATRIP, P4HTM, SMARCA1, DNAJC14, TLR7, YPEL4, RTN4R, TLE3, STK38, RBM11, A2A3Q1, HMGN2, DNAJC1, ALDH9A1, CCNG1, ADAD1, MCOLN1, PSTPIP2, GP6, MAPK8IP2, SPATA31H1, ADSS1, ADRA1A, ZNF33A, GBF1,
NCAPG, PITX1, SECISBP2, CCDC30, CPXCR1, GFOD2, LECT2, ZNF653, G2E3, MIDN, IGSF8, ELOVL7, RTN4, PELP1, ORMDL3, CASP2, ATP6V1D, GARIN5A, LINC02691, LINC01558, GIPC3, CEP131, COMTD1, MRPL49, MSRA,
ADGRG2, SLC25A42, MIB2, CD83, GPR83, PIGF, PRKD2, PDAP1, ZNF813, POLR3C, RNF148, EIF4E3, DDRGK1, ZNF107, LDLRAD3, C1orf167, ARL5A, NOX1, ARMCX3, ENTPD5, ZNF43, ADGRF1, USP35, NPY2R, METRN,
ACAA1, SCYL3, ARHGEF37, TFCP2L1, ZNF410, NDST2, ZNF500, ACTR6, GLB1, INSYN2B, AQP7, YAE1, LMNB2, SLC14A2, DSE, NUDT4, ST7L, DNAJC30, RHOF, DYRK4, LENEP, MIS12, SH3KBP1, SLC18B1, ATP5F1A,
AKIRIN1, SF3B6, ACTR10, TTC32, SSMEM1, MXI1, KDM4A, FCSK, FANCI, KYNU, ZNG1E, RNF144B, ZNF471, KCTD11, PTGIS, LRP1B, CSPG4, PLG, RASGRP2, REEP1, TMEM141, HSPA4, NIPAL2, PPCDC, ADGRE5,
SAFB, GPD1L, CYC1, NCAPH2, GRK5, KMT5B, PPIL1, B4GALNT4, SEL1L3, IL4I1, FRMD4A, LRTM1, ZNF581, ITPR1, TRIM38, I3L0A6, TRIM68, BBC3, GINM1, POLI, SLC41A3, NANS, RNF144A, TEKT2, ALYREF,
TRAPPC9, MPPED1, ATG16L1, PGAM2, SF3A1, NLGN3, DEAF1, SRRM4, NDRG4, RPS13, WDFY4, ADAMDEC1, DOCK9, RPS19BP1, DTX1, ATP5F1B, CLK2, MCM9, BBLN, DDX19A, PGM1, APOL4, RECQL, GTF2F2, TMEM50B,
PQBP1, PAPSS1, MORC2, HTR7, UBR5, WDR70, STEAP1B, ARHGEF4, C9JYP6, CFAP157, IFI27, KRTAP3-2, D6REZ9, ZNF277, POP7, ETAA1, DGKZ, TSNAXIP1, GID8, APIP, PPP6R3, LSR, RPS5, ASCL3, RIC3,
GRID1, MAP10, ACTN4, RPS4X, TRHDE, NRK, PRR13, STMN4, MYH14, DPP6, FYB1, FOLR2, BLOC1S4, ZNF326, RPS6KB1, VSTM2B, PIM3, GCSAM, OGFR, COL6A1, TMEM78, CCNF, ZNF569, ZNF793, WDR11,
ABT1, IFT46, F2RL1, PNMA5, NSUN3, ATP11A, DNHD1, FANCF, FIBIN, FBXO11, POLE2, PAQR3, BLOC1S2, GIMAP5, KLF16, SYTL3, CWF19L1, USP39, EVI2B, FST, NFE2L3, SNAI1, LAGE3, KCNC3, CDK2AP1,
CYYR1, SEPTIN9, PPP1R27, OGT, RASGRF1, HTR3B, WFIKKN2, IFITM3, PAPPA, TCEA3, TRIM69, PAK1IP1, KCNA2, SENP1, PLXNB2, NUDT15, PDRG1, C9orf152, FRMPD4, ZNF780A, CRNN, CFAP107, ABAT, EIF3D, FOXF2,
ZBP1, RELCH, TSC2, ARL13B, PDCL2, ALDH1A2, CLEC4E, DDX27, ITGA2B, M1AP, RHBDD2, CFAP418, DNAJB5, SHQ1, STK25, MRPS10, SULT2B1, OR13D1, AVPR1B, PARD6B, CHRDL1, ZNF266, CDKN1C, NT5E, ATP6V1C1,
MAML1, TRPC5, ALOXE3, MTFP1, SLC23A3, TCAP, SERP2, AGTPBP1, CDH10, CYLD, XAGE2, SH3YL1, KLK6, DDX49, C2CD4B, PADI3, SPARC, ACLY, BTN3A3, RPRD2, OGA, KICS2, EEF1AKMT2, RNASE10, RHOT1,
CIP2A, LATS1, PGAP4, RTP5, CAND1, MYCBPAP, FAM174C, SAMD5, JPH1, RAB36, CFAP119, PELI2, RNF125, SHMT2, FGD1, SHH, COPG2, PPP1R3F, GOLGA8B, LURAP1L, ASAP2, CATSPERT, ZNF480, BTRC, COQ2,
CMTM2, CS, CLIP3, NOMO2, CDH26, CEBPZ, USH1G, OSTN, C20orf96, PPP1R13B, NEK2, BZW1, ACSS1, CCDC102B, CCNYL1, LAMA1, CCN5, GLG1, RBBP6, SPECC1, GDF11, MRPL15, HMOX2, OCIAD1, B3GAT2,
RBM44, SYBU, IKBKG, AP1S2, HESX1, C3orf52, APAF1, FHIP1A, USP24, THOC5, SNX18, IGLON5, GNG10, CA7, ANKRD13A, NRAP, CNOT6L, HADH, SEC61A1, FAM161A, PRKACB, C9orf163, FBXW10B, DNPEP, DRC11,
RABIF, RSU1, SRF, PPP1R35, ARMC9, TBPL2, NEBL, ADGRG3, VPS35L, KMT5C, TFPT, DTNB, TXNRD2, LOXL2, RPP30, SLC26A2, LBP, PPM1D, CNP, ADCY9, KLRC2, RAB27B, NMNAT1, UPF1, TSSK3,
MATN2, MCL1, RMDN3, PML, RLBP1, SLC15A4, FAM47B, ZNF391, HSPBAP1, LCLAT1, ARHGAP11A, USP5, PLVAP, UNC50, ARF4, USO1, FAAP24, GIT2, DYNC1I2, KCNMB2, GPRC5C, ALDH5A1, ANKRD29, SPATA9, SCYL1,
NXPE3, IL21R, CNKSR3, ZNF784, H0Y6Q5, TMCO4, ZNF366, POM121L7P, CDC37L1, SQLE, PFN3, ANTKMT, BPIFB1, BMP6, GPR3, TRPM4, NACC1, PRMT2, STIM2, RNFT1, NUFIP2, WT1, PKM, SLC26A8, AK1,
SEPTIN8, UBE2J2, MOSPD3, AGO1, NDOR1, P2RY10, RHBDL3, MTERF4, FLRT2, TRIM8, SLC38A9, TRAF4, JPT1, CMTM5, KCNMB4, ELP6, NUDT5, ZNF416, PPA2, COA1, BLOC1S1, C6orf62, GAD2, FOXS1, ACTC1,
ADGRE1, AZIN2, ARHGEF6, PTOV1, CEP76, AP1S3, ADA2, MMP3, IKZF4, AHSA2P, KATNAL1, H2BC3, FLJ20373, IFT80, SCG5, ARL4C, PPM1G, STX16, ZCCHC12, COL22A1, DSCR4, RHNO1, NNMT, RXRA, MCUB,
BRSK2, ATP6V1B1, FFAR3, SESN1, CMBL, CYREN, PEX12, PBX3, GAK, SLC16A6, NDRG3, STK33, OAS2, LRRC61, IST1, YTHDC2, FCMR, CSPP1, ANXA9, CHRNA1, FREM2, GPX2, SLC52A3, ADAM23, MTF2,
RNF150, PRDX3, NHSL2, GRAMD4, PYM1, TBC1D7, CCNP, APLF, ANGPTL3, SPRED1, SLC25A1, ASB4, ZNF674, DPCD, NET1, ZNF12, SP4, OR4M1, ADCY10, HAP1, SRPRB, PROKR1, SLC9A5, CD36, IDE,
QRICH2, TMEM143, IRX3, ANKZF1, TFCP2, DDX20, SENP3, ZNF528, PIGN, BIRC7, CLEC2L, DISP3, CLPB, BEND3, TUT7, SPRED3, MBD5, BAG5, GRIA3, FRMD4B, ARFGAP1, TMX2, GFI1, ELK3, HBB
